Organism: Homo sapiens
Source: Enrichr library DepMap WG CRISPR Screens Broad CellLines 2019
Set type: genes whose CRISPR knockout reduces the fitness of a cancer cell line
Resource: https://depmap.org/

Genes (337):
MSRB1, AZIN1, OVCA2, STX4, CAPN9, VPS4B, H2BC26, PCNX3, PLEKHN1, SLC25A11, UMPS, OTOP2, FECH, BTBD17, NDUFS3, NDUFB7, CBLN1, C8orf76, UBE2J2, GRHL2, COQ5, USP17L12, MRPL37, PSMD9, NDUFS1,
CRYGB, MTERF4, MTG1, EED, TRIT1, CAMLG, NGRN, MRPL23, PABIR1, FPGS, QRICH1, PDSS1, TREML2, GTPBP10, CSH2, NAMPT, ABCB10, SLC25A22, PITRM1, MGAT1, BPNT1, BRMS1, KLF7, PRAMEF17, MRPL51,
BOLA2, NDUFA5, ACAD9, FDX1, MDH2, ALAD, CDK4, RAB35, KDSR, KRTAP10-9, SLC11A1, CAD, TPK1, PCGF1, CHKA, ARID3A, FOXRED1, HEATR3, NPIPA5, WDR48, FGFR4, CCP110, MPC2, RBM33, OR2T33,
RREB1, CIT, CDYL, TBC1D28, COXFA4, NDUFV2, COX11, ZBTB7B, MTRF1L, COX6B1, NDUFAF7, NDUFAF4, COX19, TWF1, KLF16, NT5C, PRR22, PNKD, GATA3, PDE12, CHLSN, SLC39A10, EP300, MT2A, MRPL24,
RPIA, LIN54, UQCR10, SEPHS1, CDK13, NDUFAF6, TADA1, ATP5MG, COX4I1, ZNF469, ISCA1, PFAS, ERBB2, CYFIP1, SEC31A, UGT2B11, CARS2, RAD1, MOK, USH1G, PDHX, DDX28, KIF18B, CCDC51, FOXA1,
MRPS18C, LRRC15, ATMIN, CD5, TFAP2B, NDUFC1, SMARCA5, TEPSIN, ZBTB7A, SECISBP2L, RBM4, ERBB3, SDHAF1, COIL, MRM3, CAND1, GOLGA8R, TMEM240, COA3, SLC16A5, RMND1, NDUFB3, ATIC, NDUFS8, ICMT,
SLC31A1, GTF2H2, UBE2O, MRPL1, PYURF, ACOT12, APC, CIMIP2A, SURF1, SPDEF, SAA1, COX10, SLC25A19, UXS1, TUFM, CA5A, FH, DCAF6, NIPAL2, SMUG1, NDUFA10, MRPS28, COX16, NMNAT1, CASZ1,
GATC, CDC42SE1, TRMT10C, COX18, ATP5PO, RAB4A, DNM1, PI4KB, TBP, NARS2, PDCD6IP, NOXA1, HS6ST1, TAF5L, FBXW11, FADS6, EGLN2, COA5, RNF123, MRPL47, LIAS, NDUFV1, TRIM49C, LEMD2, KCTD2,
IMPDH1, C16orf86, MRPS30, IPPK, ATP5F1A, FBXO28, CSDE1, IDH3A, RPUSD3, RAB11A, CHRND, IRX3, PTCD1, PIGH, FIS1, PPCDC, NSUN4, C8orf33, OR2T11, PARN, MRPS2, CHTF18, MRM2, CCDC184, PEF1,
TAF6L, ZFTRAF1, RTN4IP1, H2AC18, KIFBP, H2BC10, PIGX, USP17L5, SP1, CEBPA, NDUFB9, ZNF696, PTAR1, OR6C6, SMAGP, OR2L3, RRAD, WBP1L, MRPL44, LIMD2, GOLGA6L10, KLHDC8A, KEAP1, RFK, NDUFB5,
LIG3, NDUFB2, SLC38A12, TYMS, DLD, ARRDC1, MRPL46, HMBS, CCDC137, RILPL2, INS, IFNLR1, MRPL48, BRAT1, SAP130, DPH1, SCRT1, COA6, CS, TMEM82, PAICS, PRAMEF5, RPUSD4, SIMC1, NDUFAF1,
NUBPL, ACD, MRGPRX3, PLEC, CRAMP1, NDUFA9, KCTD10, GAB2, PIK3CA, NFU1, TRPS1, CEP97, BRIP1, MRPL30, GART, TOX4, SLC25A28, SLC4A5, IREB2, RHPN1, FSAF1, USP6, H2BC15, ABCG1, REXO2,
KMT2D, NSD1, LYPD2, PIAS1, IBA57, SSH2, OGFR, GNG13, TIMMDC1, OR8A1, ATP5PB, MYB, MALSU1, SLC3A2, NDUFC2, TADA2B, DPH7, SP3, LCN6, SCO1, OGDH, PDHB, SNRPB2, GCSH, RBM34,
NR0B2, MUC20, COQ7, FAAP20, OR2A1, LIPT1, SAA2, NDUFS7, LCN10, POLG, LCN8, RAB10

Gene list: MDA-MB-453
